# synaptic vesicle neurotransmitter loading

Organism: Homo sapiens
Source: SynGO

Annotated genes (6):
- SLC17A8 (solute carrier family 17 member 8): PMID 12097496 (nonneuron, generic, tmmtransport, overexpression)
- SLC18A3 (solute carrier family 18 member A3): PMID 9182805 (cultneuron, patchclamp, overexpression); PMID 4075114 (intacttissue, generic, radioisotope, antagonist)
- SLC17A6 (solute carrier family 17 member 6): PMID 11502256 (nonneuron, generic, tmmtransport, overexpression)
- SLC18A2 (solute carrier family 18 member A2): PMID 9427251 (intacttissue, generic, knockout)
- SLC32A1 (solute carrier family 32 member 1): PMID 9349821 (nonneuron, generic, tmmtransport, overexpression); PMID 9349821 (nonneuron, generic, tmmtransport, overexpression)
- SLC17A7 (solute carrier family 17 member 7): PMID 15118123 (intacttissue, generic, tmmtransport, knockout)

GO term: GO:0098700
